Organism: Homo sapiens
Source: Enrichr library PhenGenI Association 2021
Set type: genes mapped to variants associated with a trait
Resource: https://www.ncbi.nlm.nih.gov/gap/phegeni

Genes (788):
AA06, ABCC13, ABCC4, ABCC5, ACTR3B, ADAM22, ADAM29, ADAMTS14, ADGRG6, ADGRV1, ADRA1A, ADRB2, AFM, AGBL4, AKAP6, AKAP8P1, AKR1B10P2, AKR1B15, ALKAL2, AMER2, ANAPC4, ANKRD20A19P, ANKRD55, ANLN, ANO3,
ANTXR2, AOAH, ARB2A, ARHGAP15, ARL15, ARL2BPP5, ARL6IP1P3, ASAP2, ASB3, ASCC3, ASIC2, ASTN1, ATF1P1, ATG4C, ATOSB, ATP10B, ATP8A2, ATRNL1, ATXN1, ATXN7, B3GALT5, BBX, BCDIN3D, BDNF, BDNF-AS,
BFSP2, BFSP2-AS1, BICD1, BIN2P2, BNC2, BPGM, BPIFA3, BRINP2, BRINP3, BTBD3, BTF3P13, C11orf87, C12orf42, C16orf82, C5orf15, C6orf118, CA8, CACNA2D3, CADM1, CALCR, CALCRL, CAPN13, CASP3P1, CASP5, CCDC171,
CCDST, CCND3, CCT6P5, CD109, CD180, CDC7, CDH11, CDH13, CDH18, CDH7, CDK17, CDK4P1, CDKAL1, CENPM, CEP112, CEP120, CFAP44, CFAP54, CHCHD4P2, CHD7, CHN2, CHSY3, CLEC20A, CLINT1, CLMP,
CMYA5, CNBD1, CNDP2, CNKSR2, CNTF, CNTN3, CNTNAP2, COG2, COL10A1, COL11A1, COL12A1, COL21A1, COL4A1, COPS5P1, COX6A1P1, COX6CP6, CPNE4, CPS1-IT1, CPVL, CPZ, CRPP1, CSMD1, CTBP2P5, CTH, CTNNA2,
CTNNA3, CTSC, CYB5AP5, CYCSP14, CYCSP39, CYFIP2, CYLC2, DBF4P2, DDO, DGKG, DICER1, DIPK1C, DLG2, DMD, DNAH6, DNAJA1P5, DNAJC6, DNMT3AP1, DOCK1, DPP6, DPPA3P2, DPYD, DTHD1, DUSP29, DYNC2I1,
DYNLRB2, EBF1, EEF1A1P11, EEF1A1P21, EEF1A1P22, EEF1A1P37, EEF1B2P5, EEF1GP4, EHF, EIF2S2P7, EIF4A1P3, EIF4BP4, EIF4E, ELAVL2, ELOBP3, ELP1, EMX2, ENSAP1, ENSAP2, EPAS1, EPS8L2, ERBB4, ERC1, ERCC6L2-AS1, ETV5,
EXOC4, FAM169BP, FAM238A, FAM32DP, FAS-AS1, FECH, FERD3L, FGF12, FGF14, FGF19, FGF4, FGR, FHIT, FHL2, FLJ31104, FLJ33581, FLT1, FMN2, FRAS1, FRMD6, FRMD6-AS2, FTH1P13, FTO, GABPB1, GABRB1,
GABRB2, GAD2, GALNTL6, GAPDHP21, GDAP1, GDI2P2, GHR, GIMAP7, GLRA3, GLRX3, GLRX3P1, GLYAT, GNAS, GNG12-AS1, GOT2P1, GPC5-AS1, GPC6, GPLD1, GPR12, GPR176, GPR88, GRID1, GRIK1, GRIK2, GRM3,
GRM7, GRM8, GTF3AP4, GYG1P2, GZF1, H3-4, HAO2, HAS2-AS1, HDAC4, HDAC9, HELZ, HINT1, HIVEP2, HMX1, HNRNPA1P13, HNRNPA1P20, HNRNPA1P4, HNRNPA1P46, HNRNPA1P56, HNRNPA3P5, HNRNPA3P8, HNRNPCP9, HNRNPKP3, HS3ST4, HSP90AB2P,
HSPA13, HSPE1P16, HSPH1, HTR4, ID4, IFI27L1, IFI6, IGBP1P5, IGF1R, IKZF2, IL15, IL22RA2, IMPDH1P4, IMPDH1P7, INTU, IRS2, ITGBL1, ITM2A, IZUMO3, JAZF1, JKAMPP1, JPH3, KAZN, KCMF1, KCNH1,
KCNH7, KCNJ9, KCTD15, KIAA2012, KIF18A, KIF26A, KLHL29, KRT18P32, KRT8P23, KRT8P5, LAMA2, LARP1BP1, LDHBP3, LDLRAD4, LGALS3, LGSN, LHFPL6, LINC-PINT, LINC00290, LINC00305, LINC00332, LINC00395, LINC00466, LINC00470, LINC00547,
LINC00583, LINC00635, LINC00670, LINC00673, LINC00689, LINC00707, LINC00898, LINC00907, LINC00919, LINC00951, LINC01098, LINC01235, LINC01249, LINC01258, LINC01567, LINC02877, LIPC, LOC100506679, LOC101927484, LOC101927592, LOC101927660, LOC101927766, LOC101928135, LOC101928212, LOC101928551,
LOC101928714, LOC101928765, LOC101928923, LOC101929028, LOC101929172, LOC101929563, LOC102723436, LOC102723568, LOC102724012, LOC102724063, LOC102724404, LOC102724484, LOC102724766, LOC147004, LOC401478, LOC643542, LOC728755, LOC729224, LOC90768, LPAR1, LPP, LRATD2, LRBA, LRP12, LRPPRC,
LSM6P1, LSP1P3, LTBP1, LYN, LZTS1, MAF, MAGEC2, MAP3K7, MAPK6P2, MAPRE1P1, MARK2P11, MARK2P5, MATN1, MB21D2, MBD2, MC4R, MCTP1, MCTP2, MDN1, MEIS1-AS2, METTL15P2, METTL21A, METTL4, MGAT1, MGC12916,
MGC34796, MINAR2, MIPEPP2, MIR1255B1, MIR1269A, MIR1289-2, MIR190A, MIR3125, MIR3201, MIR378C, MIR383, MIR3924, MIR4275, MIR4300, MIR4424, MIR4431, MIR4464, MIR4493, MIR4679-2, MIR548AD, MIR548F1, MIR5579, MIR5580, MIR5681A, MIR5704,
MIR588, MIR6130, MLIP, MOXD1, MPHOSPH6, MRPL35P2, MRPL40P1, MRPL50P1, MRPL57P6, MRPS33P2, MRPS36P3, MSC, MT1HL1, MTHFD1L, MTHFD2P6, MTIF3, MTND2P30, MTND5P17, MTRNR2L5, MYL6P3, MYO18B, MYO1B, MYO3B, MYRF, MYRF-AS1,
NACAP9, NBEA, NBEAL1, NCK2, NCR3, NDNF, NDUFAF2, NDUFS5P2, NEK2, NELFCD, NFIA, NFIB, NFKB1, NFU1P2, NHS, NKAIN2, NLGN4X, NMD3, NMUR2, NPAS3, NPM1P36, NPM1P48, NPSR1-AS1, NPY, NR1H4,
NR2C2, NR3C1P1, NR5A2, NRAD1, NRG2, NRG3, NRIP1, NRP1, NT5DC1, NTAN1P3, NUDT15P1, NUP93, NXPE2, ODF1, OLFM4, ONECUT2, OR10J6P, OR13F1, OR1J2, OR1K1, OR2Y1, OR52D1, OR7E91P, OR7E94P, OR7H2P,
OR7K1P, OSBPL9P1, OTOL1, P2RY2, PA2G4P2, PABPC3, PACRG, PAFAH1B1P2, PAK5, PALS2, PATJ, PAWR, PAXIP1, PAXIP1-AS2, PCAT1, PCAT4, PCAT5, PCBP2P3, PCDH8, PCDH8P1, PDCL, PDE6H, PDHX, PDLIM1, PELO,
PGAM1P4, PGBD3P1, PGBD4P4, PGBD4P8, PGBD5, PIGUP1, PIK3R1, PKP1, PLCB4, PLEKHA5, PLSCR2, PLSCR5, PLXNA4, PNPT1, POFUT3, POLR1F, POM121L3P, POU5F1P2, PPIAP17, PPM1H, PPP1R2C, PPP1R37, PPP2R2C, PPP4R3B, PRF1,
PRICKLE1, PRKDC, PRKN, PSMA7P1, PSME2P5, PTGR3, PTGS1, PTPRD, PTPRM, PTPRU, PURPL, PYDC2, PZP, QKI, RAB11FIP2, RAB28, RAB3GAP2, RALGPS2, RALYL, RANP7, RAPGEF1, RASSF6, RASSF8, RBFOX1, RBFOX3,
RBM19, RBM48P1, RBMX2P1, RCN2, RGS18, RGS8, RIT2, RN7SKP10, RNA5SP112, RNA5SP156, RNA5SP180, RNA5SP279, RNA5SP291, RNA5SP307, RNA5SP455, RNA5SP87, RNF145, RNF152, RNF5P1, RNU6-63P, RNU6-67P, RNU7-51P, ROBO2, RPL11P2, RPL15P16,
RPL15P2, RPL21P112, RPL21P25, RPL21P36, RPL21P42, RPL21P55, RPL21P59, RPL21P71, RPL23AP15, RPL23AP16, RPL23P9, RPL24P9, RPL29P13, RPL29P17, RPL29P18, RPL29P29, RPL29P32, RPL29P8, RPL31P12, RPL31P39, RPL32P28, RPL35AP21, RPL35AP28, RPL36AP40, RPL36P14,
RPL37P21, RPL38P1, RPL3P12, RPL3P9, RPL6P10, RPL6P2, RPL7AP17, RPL7AP50, RPL7P20, RPL9P23, RPLP2P2, RPS12P24, RPS14P8, RPS15AP22, RPS15AP34, RPS17P11, RPS17P2, RPS18P12, RPS21P5, RPS23P5, RPS24P4, RPS26P28, RPS26P4, RPS26P51, RPS27P10,
RPS27P21, RPS29P9, RPS3AP17, RPS3AP44, RPS3AP46, RPS3AP49, RPS3AP52, RPS4XP20, RPS6KA3, RPS7P5, RPSAP20, RPSAP48, RUFY4, RYR2, SALL4P5, SALL4P6, SAMD3, SAMSN1, SCAPER, SCARNA27, SCART1, SCFD2, SEC16B, SEMA5A, SEMA6D,
SEPHS2P1, SEPTIN2P1, SERBP1, SETP12, SFMBT1, SFTA3, SGCG, SH2B1, SHOC1, SHOX2, SLC16A12, SLC16A7, SLC24A2, SLC25A5P2, SLC25A5P9, SLC30A1, SLC33A1, SLC35A5, SLC35B3, SLC37A1, SLC39A10, SLC5A4, SLC66A1LP, SLF2, SMARCA2,
SMARCE1P4, SMIM2-AS1, SMNP, SMOC1, SNORD53, SNX7, SOCS5P1, SORBS1, SOX2-OT, SOX9, SPAG16, SPANXN4, SPEF2, SPOCK1, SPTSSB, SQOR, SRGAP3-AS3, SS18, STARP1, STPG4, STS, SUMF1, SUMO2P4, SYN3, SYT1,
TACC1, TAFA2, TBC1D1, TBC1D22A-AS1, TBX22, TCF7L1, TCN1, TDRD15, TDRD5, TECRL, TENT4B, TET1P1, TEX261, TEX35, TFPT, TGM1, THAP12P7, THSD4, THSD7A, THSD7B, TM4SF19, TMCC1P1, TMEM114, TMEM117, TMEM18,
TMEM225B, TMEM45B, TMEM47, TMEM80, TMEM81, TMTC1, TNRC6A, TOGARAM2, TOPORSLP, TOX3, TPBG, TPD52L1, TPM1, TPT1P13, TRAPPC2P2, TRC-GCA6-1, TREX2, TRHR, TRIM24, TRPM3, TSPAN11, TUBAP1, TUBBP9, TUSC3, TUT7,
UBE2D3P4, UBE2Q2P10, UBE3D, UBLCP1, UBQLN3, UBXN7, UNC13B, UNC13C, UNQ6494, UQCRHP1, UQCRHP4, USP34, UVRAG, VCX, VENTXP2, VEZF1P1, VN2R20P, VRK2, VWA8, WDR59, WDR70, WDR72, WLS, WWOX, XTBD1P3,
YBX1P1, YY1P1, ZFHX4-AS1, ZFP92, ZMIZ1, ZNF135, ZNF407, ZNF521, ZNF536, ZNF646P1, ZNF703, ZWINT, ZYG11AP1

Gene set: Body Weight
